# CD4+ T cell, Lymph

Organism: Mus musculus
Source: CellMarker 2.0
Tissue: Lymph
Condition: normal

Marker genes (1):
- Thy1 (thymus cell antigen 1, theta): reported as Thy1.1; experiment (PMID 31644910)

Cell Ontology: CL:0000624
Papers: MALT1 Phosphorylation Controls Activation of T Lymphocytes and Survival of ABC-DLBCL Tumor Cells. Cell reports 2019 (PMID 31644910)
